# Mammary Ductal Carcinoma

Organism: Homo sapiens
Source: DisGeNET, curated associations
Class: Neoplastic Process

Associated genes (11):
- ATF4 (activating transcription factor 4): score 0.30; CTD; 1 papers
- BAG1 (BAG cochaperone 1): score 0.30; CTD; 1 papers
- CDH1 (cadherin 1): score 0.30; CTD; 2 papers
- CLDN4 (claudin 4): score 0.30; CTD; 1 papers
- ERBB2 (erb-b2 receptor tyrosine kinase 2): score 0.30; CTD; 1 papers
- SMAD4 (SMAD family member 4): score 0.30; CTD; 1 papers
- SERPINB5 (serpin family B member 5): score 0.30; CTD; 1 papers
- PTGER1 (prostaglandin E receptor 1): score 0.30; CTD; 1 papers
- PTGS2 (prostaglandin-endoperoxide synthase 2): score 0.30; CTD; 1 papers
- SOD2 (superoxide dismutase 2): score 0.30; CTD; 1 papers
- NHERF1 (NHERF family PDZ scaffold protein 1): score 0.30; CTD; 1 papers

UMLS: C0021367
